Gene class: Elevated expression in Head and Neck Squamous Cell Carcinoma (TCGA) (cancer)
Species: Homo sapiens
Database: Human Protein Atlas

Genes (339):
- SPANXC: (cancer enhanced, 1.4 pTPM)
- GPR50: (cancer enhanced, 2.2 pTPM)
- PI3: (cancer enhanced, 5253.2 pTPM)
- LAMB3: (cancer enhanced, 426.9 pTPM)
- MYOZ1: (cancer enhanced, 13.2 pTPM)
- TMOD4: (cancer enhanced, 4.0 pTPM)
- S100A7: (cancer enhanced, 3396.2 pTPM)
- S100A12: (cancer enhanced, 109.1 pTPM)
- LCE3D: (group enriched, 257.3 pTPM)
- IL36A: (cancer enhanced, 13.2 pTPM)
- SPRR2B (small proline rich protein 2B): (cancer enriched, 186.0 pTPM)
- MYL1: (group enriched, 89.3 pTPM)
- ANXA8: (cancer enhanced, 193.3 pTPM)
- GRHL3: (group enriched, 34.8 pTPM)
- KRT84: (cancer enhanced, 1.6 pTPM)
- RNASE7: (cancer enhanced, 26.6 pTPM)
- ANKRD1: (cancer enhanced, 12.5 pTPM)
- SACK1A: (cancer enhanced, 143.3 pTPM)
- SPRR4: (cancer enriched, 28.0 pTPM)
- EPGN: (cancer enhanced, 21.8 pTPM)
- TENM2: (group enriched, 25.7 pTPM)
- HSPB3: (group enriched, 15.9 pTPM)
- MYO18B: (cancer enhanced, 1.8 pTPM)
- ACP7: (group enriched, 3.7 pTPM)
- IFNK: (cancer enhanced, 1.0 pTPM)
- LGALS7B: (cancer enhanced, 477.3 pTPM)
- LYLDT1 (lysosomal-lipid droplet tether 1): (group enriched, 1.2 pTPM)
- FGFBP1: (cancer enhanced, 368.5 pTPM)
- ALOX12B: (group enriched, 18.8 pTPM)
- CPA4: (cancer enhanced, 19.5 pTPM)
- SPRR2A: (cancer enriched, 2187.0 pTPM)
- SERPINB2: (group enriched, 69.1 pTPM)
- AMDHD1: (cancer enhanced, 185.6 pTPM)
- FDCSP: (group enriched, 739.9 pTPM)
- GJB6: (cancer enhanced, 261.6 pTPM)
- GPR87: (group enriched, 64.5 pTPM)
- CSF2: (cancer enhanced, 8.0 pTPM)
- PPP1R27: (cancer enriched, 4.8 pTPM)
- S100A8: (cancer enhanced, 12921.4 pTPM)
- FGFBP2: (group enriched, 23.0 pTPM)
- SMPX: (group enriched, 14.4 pTPM)
- WFDC5: (cancer enhanced, 27.9 pTPM)
- KLK9: (group enriched, 28.2 pTPM)
- USH1G: (cancer enhanced, 3.5 pTPM)
- S100A7A: (cancer enhanced, 39.5 pTPM)
- MYOZ2: (cancer enhanced, 2.5 pTPM)
- ASPG: (group enriched, 11.9 pTPM)
- DEFB103B: (cancer enriched, 1.3 pTPM)
- MMP3: (cancer enhanced, 104.3 pTPM)
- RAET1G: (cancer enhanced, 7.1 pTPM)
- KRT15: (cancer enhanced, 610.0 pTPM)
- IL38: (cancer enriched, 1.7 pTPM)
- FABP4: (group enriched, 75.5 pTPM)
- LY6G6C: (cancer enhanced, 31.2 pTPM)
- MYBPH: (cancer enhanced, 30.5 pTPM)
- DEFB103A: (cancer enriched, 105.9 pTPM)
- SPRR2F: (group enriched, 126.5 pTPM)
- MYL2: (group enriched, 97.6 pTPM)
- TMPRSS11E: (cancer enhanced, 30.0 pTPM)
- ANXA8L1: (group enriched, 157.2 pTPM)
- IL1RN: (cancer enhanced, 238.3 pTPM)
- TNNT3: (group enriched, 62.9 pTPM)
- S100A2 (S100 calcium binding protein A2): (group enriched, 6939.4 pTPM)
- TMEM40: (cancer enhanced, 70.1 pTPM)
- MYH2: (cancer enriched, 46.8 pTPM)
- SDR9C7: (cancer enhanced, 15.3 pTPM)
- TGM5: (cancer enhanced, 4.1 pTPM)
- GJB3: (cancer enhanced, 105.2 pTPM)
- KRT14: (cancer enriched, 14138.7 pTPM)
- MYPN: (cancer enhanced, 1.9 pTPM)
- SACK1C: (cancer enhanced, 24.9 pTPM)
- TCAP: (cancer enhanced, 72.9 pTPM)
- LCE3E (late cornified envelope 3E): (group enriched, 81.4 pTPM)
- LY6D: (group enriched, 1567.6 pTPM)
- MUC7: (group enriched, 14.3 pTPM)
- KRT5: (cancer enhanced, 10039.4 pTPM)
- SPINK6: (group enriched, 73.1 pTPM)
- C10orf71: (group enriched, 1.2 pTPM)
- RDH12: (cancer enhanced, 10.3 pTPM)
- PPP2R2C: (cancer enhanced, 35.7 pTPM)
- SERPINB5: (cancer enhanced, 272.9 pTPM)
- WNT3A: (cancer enhanced, 3.0 pTPM)
- SACK1G: (cancer enhanced, 45.2 pTPM)
- MYL11: (cancer enriched, 47.5 pTPM)
- KLHL41: (group enriched, 27.1 pTPM)
- TMPRSS11B (transmembrane serine protease 11B): (group enriched, 4.1 pTPM)
- NIPAL4: (cancer enhanced, 31.8 pTPM)
- CNGB1: (cancer enhanced, 5.2 pTPM)
- KRT78: (group enriched, 42.3 pTPM)
- PLA2G3 (phospholipase A2 group III): (cancer enhanced, 5.4 pTPM)
- XIRP1: (cancer enhanced, 4.1 pTPM)
- FOXN1: (group enriched, 12.6 pTPM)
- SERPINB12: (group enriched, 3.5 pTPM)
- TH: (group enriched, 2.2 pTPM)
- PKP1: (group enriched, 464.1 pTPM)
- BNC1: (group enriched, 37.9 pTPM)
- IFFO2: (cancer enhanced, 49.3 pTPM)
- XIRP2: (cancer enriched, 9.0 pTPM)
- MYBPC2: (cancer enriched, 14.5 pTPM)
- DLK2: (cancer enhanced, 18.3 pTPM)
- PLA2G4D: (group enriched, 2.8 pTPM)
- NCCRP1: (group enriched, 66.5 pTPM)
- KRT75 (keratin 75): (cancer enhanced, 57.7 pTPM)
- SH2D5: (cancer enhanced, 6.0 pTPM)
- CALML3: (group enriched, 593.7 pTPM)
- DEFB4A: (cancer enriched, 154.1 pTPM)
- ARSI (arylsulfatase family member I): (cancer enhanced, 17.0 pTPM)
- IL24: (cancer enhanced, 15.9 pTPM)
- S1PR5: (group enriched, 16.8 pTPM)
- MB: (group enriched, 104.6 pTPM)
- MRLN: (cancer enhanced, 11.1 pTPM)
- IGFL1: (cancer enhanced, 98.3 pTPM)
- SPRR2D: (cancer enriched, 1248.9 pTPM)
- IL1R2 (interleukin 1 receptor type 2): (cancer enhanced, 45.4 pTPM)
- AMTN: (group enriched, 71.8 pTPM)
- GJB5: (group enriched, 85.9 pTPM)
- DSP: (cancer enhanced, 478.3 pTPM)
- LCE3A: (cancer enriched, 80.7 pTPM)
- KRT38: (cancer enriched, 1.1 pTPM)
- TRPV3: (cancer enhanced, 2.3 pTPM)
- SPRR2E: (cancer enriched, 1481.7 pTPM)
- FABP5: (cancer enhanced, 4902.4 pTPM)
- DEFB4B: (cancer enhanced, 15.3 pTPM)
- CAPN14: (cancer enhanced, 3.0 pTPM)
- RAET1L: (group enriched, 19.4 pTPM)
- KPLCE: (group enriched, 3.7 pTPM)
- MUSTN1: (cancer enhanced, 44.7 pTPM)
- BPIFB2: (cancer enhanced, 36.2 pTPM)
- TP53AIP1 (tumor protein p53 regulated apoptosis inducing protein 1): (cancer enhanced, 14.7 pTPM)
- GSDMA: (cancer enhanced, 11.6 pTPM)
- ZNF750: (cancer enhanced, 43.6 pTPM)
- GSDMC: (cancer enhanced, 7.9 pTPM)
- COL7A1: (cancer enhanced, 47.0 pTPM)
- CMKLR2: (cancer enhanced, 2.6 pTPM)
- CAVIN4: (cancer enhanced, 3.4 pTPM)
- SLN: (group enriched, 50.5 pTPM)
- KLK12: (cancer enhanced, 39.1 pTPM)
- HEPHL1: (cancer enriched, 26.2 pTPM)
- KRT24: (group enriched, 20.7 pTPM)
- RPTN: (cancer enhanced, 8.7 pTPM)
- IVL (involucrin): (group enriched, 234.7 pTPM)
- WFDC12: (group enriched, 29.8 pTPM)
- ODAM: (cancer enhanced, 16.3 pTPM)
- LGALS7: (cancer enhanced, 382.5 pTPM)
- IRX4: (group enriched, 10.9 pTPM)
- CLCA2: (group enriched, 233.8 pTPM)
- ACTC1: (cancer enhanced, 110.0 pTPM)
- SLURP1: (cancer enhanced, 128.9 pTPM)
- OTOP3: (cancer enhanced, 4.5 pTPM)
- STAC3: (cancer enhanced, 24.7 pTPM)
- KRT34: (cancer enhanced, 1.0 pTPM)
- TNNI2: (group enriched, 41.7 pTPM)
- GJB4: (cancer enhanced, 18.5 pTPM)
- SPRR2G (small proline rich protein 2G): (group enriched, 445.5 pTPM)
- CYP4F22 (cytochrome P450 family 4 subfamily F member 22): (group enriched, 7.9 pTPM)
- MYH1: (cancer enriched, 13.6 pTPM)
- MMP13: (cancer enhanced, 114.4 pTPM)
- KRT16 (keratin 16): (cancer enriched, 7107.0 pTPM)
- PLCH2: (cancer enhanced, 14.8 pTPM)
- TRDN: (cancer enhanced, 7.0 pTPM)
- APOBEC2: (cancer enhanced, 4.1 pTPM)
- CSTA: (cancer enhanced, 1280.1 pTPM)
- DSG1: (group enriched, 60.7 pTPM)
- IGFL3: (cancer enhanced, 9.1 pTPM)
- MYH7: (group enriched, 18.6 pTPM)
- ULBP2: (cancer enhanced, 22.6 pTPM)
- SMYD1: (cancer enhanced, 1.5 pTPM)
- KRT6A: (cancer enhanced, 10248.7 pTPM)
- APOBEC3A: (cancer enhanced, 49.5 pTPM)
- SERPINB7: (cancer enhanced, 16.1 pTPM)
- SPRR1A: (cancer enriched, 6660.6 pTPM)
- CHRND: (cancer enriched, 2.2 pTPM)
- CALML5: (cancer enhanced, 323.1 pTPM)
- TNS4: (cancer enhanced, 120.1 pTPM)
- DENND2C: (group enriched, 6.3 pTPM)
- TMEM79: (cancer enhanced, 58.8 pTPM)
- IL36B: (cancer enhanced, 2.7 pTPM)
- CACNA1S: (cancer enriched, 1.2 pTPM)
- PAX1: (cancer enriched, 3.9 pTPM)
- SLC10A6: (cancer enhanced, 8.4 pTPM)
- MYH8: (cancer enhanced, 1.0 pTPM)
- LAMC2: (cancer enhanced, 403.1 pTPM)
- COL17A1: (cancer enriched, 509.1 pTPM)
- KCNK7: (cancer enhanced, 11.3 pTPM)
- CRNN: (group enriched, 99.9 pTPM)
- ALOXE3: (cancer enhanced, 4.6 pTPM)
- ADGRF4: (cancer enhanced, 12.4 pTPM)
- DSC2: (cancer enhanced, 142.2 pTPM)
- GPR15LG: (cancer enhanced, 169.6 pTPM)
- CRCT1: (cancer enhanced, 106.2 pTPM)
- KLHL40: (cancer enhanced, 1.5 pTPM)
- ATP13A5: (cancer enhanced, 4.8 pTPM)
- ANKRD23: (cancer enriched, 7.3 pTPM)
- PRR4: (cancer enhanced, 42.2 pTPM)
- SPRR3: (cancer enhanced, 1439.2 pTPM)
- RAET1E: (cancer enhanced, 11.0 pTPM)
- KRT1: (group enriched, 456.5 pTPM)
- KLK10: (cancer enhanced, 116.7 pTPM)
- PRSS27: (cancer enhanced, 37.3 pTPM)
- DAPL1: (group enriched, 79.1 pTPM)
- DDN: (cancer enhanced, 3.7 pTPM)
- SFN: (cancer enhanced, 3646.3 pTPM)
- CKM: (cancer enriched, 103.5 pTPM)
- PTHLH: (cancer enhanced, 267.6 pTPM)
- ACTA1: (cancer enriched, 203.2 pTPM)
- CERS3 (ceramide synthase 3): (cancer enhanced, 43.0 pTPM)
- ASPRV1: (group enriched, 31.1 pTPM)
- LCE1F: (group enriched, 12.0 pTPM)
- SPINK5: (cancer enhanced, 71.7 pTPM)
- ENDOU: (cancer enhanced, 4.8 pTPM)
- SBSN: (group enriched, 781.2 pTPM)
- C1QTNF12: (cancer enhanced, 10.2 pTPM)
- FOSL1: (cancer enhanced, 90.1 pTPM)
- TP63: (group enriched, 184.6 pTPM)
- SAMD9: (cancer enhanced, 39.5 pTPM)
- CSRP3: (cancer enriched, 38.4 pTPM)
- SERPINB3: (cancer enhanced, 220.9 pTPM)
- VSIG10L: (cancer enhanced, 7.0 pTPM)
- HCAR2: (cancer enhanced, 37.6 pTPM)
- DSC1: (group enriched, 10.4 pTPM)
- HAS3: (cancer enhanced, 88.5 pTPM)
- SERPINB13: (cancer enhanced, 50.7 pTPM)
- KPRP: (group enriched, 9.1 pTPM)
- BPIFC: (group enriched, 3.7 pTPM)
- SOHLH1: (group enriched, 5.8 pTPM)
- LMOD2: (group enriched, 6.3 pTPM)
- HCAR3: (group enriched, 16.0 pTPM)
- DNAH17: (cancer enhanced, 2.1 pTPM)
- NRG1: (cancer enhanced, 25.9 pTPM)
- ADH7: (group enriched, 43.1 pTPM)
- LAMA3: (cancer enhanced, 146.3 pTPM)
- FAT2: (group enriched, 53.2 pTPM)
- CAPNS2: (group enriched, 40.7 pTPM)
- CIMAP2: (cancer enhanced, 1.0 pTPM)
- AQP3: (group enriched, 631.6 pTPM)
- KRT10: (cancer enhanced, 446.1 pTPM)
- HTR7: (group enriched, 5.0 pTPM)
- ACTN2: (cancer enhanced, 13.2 pTPM)
- CAV3: (cancer enriched, 1.6 pTPM)
- MYOT (myotilin): (cancer enhanced, 7.4 pTPM)
- UGT1A7: (group enriched, 22.6 pTPM)
- KRT36: (cancer enhanced, 1.7 pTPM)
- RNF225: (cancer enhanced, 1.4 pTPM)
- MMP1: (cancer enhanced, 496.0 pTPM)
- KLK13: (group enriched, 90.3 pTPM)
- CNFN: (cancer enhanced, 787.2 pTPM)
- TTN: (cancer enriched, 3.8 pTPM)
- LTB4R: (cancer enhanced, 26.4 pTPM)
- SLC6A15: (group enriched, 7.3 pTPM)
- DSG3: (group enriched, 251.6 pTPM)
- IL36G: (group enriched, 65.8 pTPM)
- RNF222: (cancer enhanced, 2.7 pTPM)
- DMKN: (cancer enhanced, 458.5 pTPM)
- UNC45B: (group enriched, 1.6 pTPM)
- LIPK: (cancer enhanced, 2.3 pTPM)
- TMEM154: (cancer enhanced, 20.4 pTPM)
- IL20: (cancer enhanced, 2.7 pTPM)
- PGLYRP3 (peptidoglycan recognition protein 3): (cancer enhanced, 23.7 pTPM)
- GJB2 (gap junction protein beta 2): (cancer enhanced, 656.4 pTPM)
- TMPRSS11A: (group enriched, 20.2 pTPM)
- PGLYRP4 (peptidoglycan recognition protein 4): (cancer enhanced, 11.3 pTPM)
- IL31RA: (cancer enhanced, 1.7 pTPM)
- PRR9: (cancer enhanced, 17.7 pTPM)
- FST (follistatin): (cancer enhanced, 97.1 pTPM)
- TNNT2: (cancer enhanced, 11.7 pTPM)
- KRT13: (group enriched, 2165.1 pTPM)
- PRH2: (cancer enriched, 4.0 pTPM)
- SLURP2: (cancer enhanced, 357.3 pTPM)
- TNNC2: (group enriched, 51.2 pTPM)
- KRT6C: (group enriched, 1854.2 pTPM)
- TNNI1: (group enriched, 89.5 pTPM)
- TCHH: (cancer enhanced, 3.8 pTPM)
- LCE2D: (group enriched, 2.4 pTPM)
- LY6K: (cancer enhanced, 49.7 pTPM)
- LTB4R2: (cancer enhanced, 11.3 pTPM)
- CACNG1: (cancer enhanced, 2.7 pTPM)
- SPINK7: (group enriched, 75.9 pTPM)
- IL36RN: (cancer enriched, 46.3 pTPM)
- PRB3: (group enriched, 2.8 pTPM)
- FAM25G: (cancer enriched, 2.8 pTPM)
- CARD18: (cancer enhanced, 8.2 pTPM)
- CCL26: (group enriched, 13.4 pTPM)
- KLK8: (group enriched, 129.3 pTPM)
- IL20RB: (cancer enhanced, 80.4 pTPM)
- GBP6 (guanylate binding protein family member 6): (group enriched, 40.9 pTPM)
- LYPD3: (group enriched, 515.0 pTPM)
- SACK1B: (cancer enhanced, 23.3 pTPM)
- LCE3C: (group enriched, 8.0 pTPM)
- TM4SF19: (cancer enhanced, 28.6 pTPM)
- NEB: (cancer enhanced, 36.6 pTPM)
- AMPD1: (cancer enhanced, 1.0 pTPM)
- A2ML1: (cancer enhanced, 82.5 pTPM)
- KRT17 (keratin 17): (cancer enhanced, 9171.1 pTPM)
- ABCA12: (cancer enhanced, 7.5 pTPM)
- DSC3: (group enriched, 161.2 pTPM)
- HES2 (hes family bHLH transcription factor 2): (cancer enhanced, 34.4 pTPM)
- TGM3 (transglutaminase 3): (cancer enriched, 106.8 pTPM)
- KLK14: (cancer enhanced, 39.0 pTPM)
- SPRR5: (group enriched, 16.0 pTPM)
- POU3F1: (cancer enhanced, 5.9 pTPM)
- TNNC1: (cancer enhanced, 83.8 pTPM)
- CYSRT1: (cancer enhanced, 61.5 pTPM)
- KRT3: (cancer enhanced, 2.9 pTPM)
- IL1A: (group enriched, 32.7 pTPM)
- SOX15: (cancer enhanced, 77.8 pTPM)
- KLC3 (kinesin light chain 3): (cancer enhanced, 36.1 pTPM)
- KRT6B: (group enriched, 3497.7 pTPM)
- VSIG8: (group enriched, 8.1 pTPM)
- MMP10: (group enriched, 152.9 pTPM)
- SPRR1B: (cancer enriched, 3783.9 pTPM)
- NPS: (cancer enriched, 1.7 pTPM)
- CASP14: (group enriched, 37.6 pTPM)
- TRIM29: (cancer enhanced, 386.2 pTPM)
- TMPRSS11F: (group enriched, 2.9 pTPM)
- TMPRSS11D (transmembrane serine protease 11D): (group enriched, 45.1 pTPM)
- GNA15: (cancer enhanced, 74.4 pTPM)
- MYF6: (cancer enriched, 5.0 pTPM)
- FOLR3: (cancer enhanced, 8.6 pTPM)
- PLA2G4E: (cancer enriched, 8.6 pTPM)
- KRT76: (cancer enriched, 2.2 pTPM)
- S100A9: (cancer enhanced, 12365.7 pTPM)
- CASQ2: (cancer enhanced, 8.1 pTPM)
- FAM25A: (cancer enriched, 189.0 pTPM)
- KRTDAP: (group enriched, 1648.3 pTPM)
- LYPD5: (cancer enhanced, 25.0 pTPM)
- TGM1: (cancer enhanced, 79.3 pTPM)
- ALDH3A1: (cancer enhanced, 220.0 pTPM)
- COX6A2: (cancer enhanced, 37.1 pTPM)
- NRAP: (group enriched, 12.4 pTPM)
- SULT2B1: (cancer enhanced, 90.8 pTPM)
- CMYA5: (cancer enhanced, 3.4 pTPM)
- KLK5: (group enriched, 121.3 pTPM)
- FAM25C: (cancer enriched, 26.6 pTPM)
- PNLIPRP3: (cancer enhanced, 6.6 pTPM)
- NOBOX: (cancer enhanced, 1.1 pTPM)
- KRT4: (cancer enhanced, 328.6 pTPM)
- TYMP: (cancer enhanced, 543.0 pTPM)
- MYOG: (group enriched, 6.2 pTPM)
- CLDN17: (cancer enhanced, 3.0 pTPM)
